GO term: formaldehyde dehydrogenase (NAD+) activity
Species: Danio rerio
Database: Gene Ontology annotations
Description: Catalysis of the reaction: formaldehyde + H2O + NAD+ = formate + 2 H+ + NADH.
Identifier: GO:0018467
Synonyms: glutathione-independent formaldehyde dehydrogenase activity
Parent terms: is a aldehyde dehydrogenase (NAD+) activity
Aspect: molecular function
Evidence codes: IDA direct assay

Genes annotated directly (1):
- adh8b (alcohol dehydrogenase 8b): enables, IDA PMID:15231826
